Set: fattyacid
Species: Homo sapiens
Database: Harmonizome dataset GeneRIF Biological Term Annotations
Set type: biological term
Association: gene-biological term associations from literature-supported statements describing functions of genes
Measurement: association by literature curation

Genes (17):
- CASP8 (caspase 8)
- CST3 (cystatin C)
- DDIT4 (DNA damage inducible transcript 4)
- FAAH (fatty acid amide hydrolase)
- FABP1 (fatty acid binding protein 1)
- FABP3 (fatty acid binding protein 3)
- FABP5 (fatty acid binding protein 5)
- FABP7 (fatty acid binding protein 7)
- FASN (fatty acid synthase)
- HAVCR1 (hepatitis A virus cellular receptor 1)
- HEXD (hexosaminidase D)
- HSPA1A (heat shock protein family A (Hsp70) member 1A)
- IL18 (interleukin 18)
- LCN2 (lipocalin 2)
- RPS6KB1 (ribosomal protein S6 kinase B1)
- SREBF1 (sterol regulatory element binding transcription factor 1)
- ZBTB7A (zinc finger and BTB domain containing 7A)
